# primary ciliary dyskinesia 12

Organism: Homo sapiens
Source: Rat Genome Database disease ontology annotations
Evidence codes: EXP inferred from experiment; IAGP association of genotype and phenotype

A primary ciliary dyskinesia that is characterized by reduced exercise tolerance, chronic wet cough, recurrent respiratory infections, bronchiectasis, and nasal symptoms, and has material basis in homozygous mutation in the RSPH9 gene on chromosome 6p21.

Genes annotated directly (2):
- SAMD9L (sterile alpha motif domain containing 9 like): IAGP from ClinVar PMID:25741868
- RSPH9 (radial spoke head component 9): EXP from CTD; IAGP from ClinVar; IAGP from OMIM; 5 more

Identifier: DOID:0110601
Synonyms: CILD12; primary ciliary dyskinesia 12, without situs inversus; RSPH9-RELATED DISORDER
Parent terms: is a primary ciliary dyskinesia
